GOBP_NEGATIVE_REGULATION_OF_MYD88_DEPENDENT_TOLL_LIKE_RECEPTOR_SIGNALING_PATHWAY
Mus musculus, MSigDB 2026.2.Mm, GO biological process

negative regulation of MyD88-dependent toll-like receptor signaling pathway

Exact source: GO:0034125

Members (6):
- Smurf2 (SMAD specific E3 ubiquitin protein ligase 2)
- Tgfb1 (transforming growth factor, beta 1)
- Smad6 (SMAD family member 6)
- Cd300lf (CD300 molecule like family member F)
- Smurf1 (SMAD specific E3 ubiquitin protein ligase 1)
- Cd300a (CD300A molecule)
